Organism: Homo sapiens
Source: CellMarker 2.0
Tissue: Pancreas
Condition: normal

Marker genes (3):
- HLA-DR: experiment (PMID 34702715)
- ITGAM (integrin subunit alpha M): reported as CD11B; experiment (PMID 34702715)
- ITGAX (integrin subunit alpha X): reported as CD11C; experiment (PMID 34702715)

Cell type: Myeloid cell, Pancreas
Cell Ontology: CL:0000763
Papers: Single-cell sequencing unveils distinct immune microenvironments with CCR6-CCL20 crosstalk in human chronic pancreatitis. Gut 2021 (PMID 34702715)
